HMG20A (high mobility group 20A)
Homo sapiens, ChEA3 tissue library, osteoblast

Content: genes co-expressed with the factor in samples of this tissue

Co-expressed genes (300):
ZNF112, MFAP3, EXD2, ZBTB33, ZNF134, PUM1, OTUD4, ZNF852, PUM2, NIPBL, TRAPPC11, ATXN7L3B, YTHDF3, ZNF304, ZBTB5, FBXW11, PIP4K2B, SETD2, ZNF879, PLEKHA8, ZNF322, ZBTB6, KLHDC10, ZNF597, FKTN,
TSTD2, KLHL20, ZNF260, ALG6, SPTLC1, RALGAPB, MED23, ZNF24, TNKS2, ZSCAN32, YTHDC2, SEPTIN2, ZBTB26, IPO8, SEC24B, SMARCAD1, ZBTB11, UTP14C, KLHL9, ZNF41, WDR82, CCNT2, TASOR2, ZNF354C, SCAF11,
ZKSCAN8, TRMT13, LATS1, PRMT9, AP1G1, ZNF182, ZNF45, ZNF615, ZNF507, ATXN1L, ARMCX5, KIAA0232, MIER3, PRDM2, MBLAC2, ASB7, MARCHF6, ATRN, PDIK1L, CILK1, ZNF510, SLC9A6, ZNF594, TM9SF3, DICER1,
HEATR1, CGGBP1, ZNF81, ZNF582, ZNF248, CMTR2, ICE1, DESI2, FAN1, RANBP6, RC3H2, DAAM1, LUZP1, ZMYND11, FSTL1, FHIP2A, ZC3H7A, FOXJ3, COG5, ELMOD2, ATAD1, RNF19A, PPP2R5E, ZNF420, GPR107,
MAN1A2, MIA3, UBXN4, AMMECR1L, ADNP, IREB2, AMER1, KMT5B, LMBR1, MTDH, NAPEPLD, NF1, BBX, RBFOX2, PHF8, ZNF12, PRUNE1, RBM41, ANKRD17, COG3, ELP1, ABHD13, VEZF1, SOS1, PAFAH1B1,
NSD1, KBTBD7, NSD3, RFX7, N4BP1, SIKE1, RNF139, MMGT1, CTNND1, RAB5B, ZKSCAN2, TOMM70, WDFY1, MAGT1, BPTF, OSBP, ZDHHC17, GPRASP3, IL17RB, BCL9, SLC38A2, PTAR1, USP38, QKI, CTTNBP2NL,
PPP1R15B, BTRC, TEAD1, HIPK1, PARVA, TIA1, PIAS1, ZNF146, RAB30, RIMOC1, STK38, ZSCAN21, CD164, PRP4K, GSK3B, ABRAXAS2, UBFD1, TM9SF2, DPY19L3, THOC2, TET3, SYNJ1, EDIL3, ELMO2, PAPSS1,
AFAP1, ANKRD50, CCDC47, EDEM3, ZBED3, PDPK1, EFCAB10, EIF4G3, UBR3, CCNT1, GSPT2, METTL4, KIF1B, FBXO30, ATR, OCRL, GIT2, DNAJB14, LANCL1, WRN, EXOC8, CUL5, LRP6, FBXO3, ZNF287,
DPP8, ZNF613, POLR3B, VPS36, SCYL2, DDI2, VPS26B, MYSM1, VIPAS39, MCU, MAP9, MAP3K7, LCA5, ZNF614, ETAA1, ZMPSTE24, G3BP2, GALNT10, ZFHX4, ZNF671, GPBP1L1, NUFIP2, RBAK, SGPL1, CPNE3,
ZFP1, MON2, ODR4, NOL8, NAP1L3, SPECC1L, WBP1L, PHLDB2, ZFP37, CCDC186, XPNPEP1, AFF4, DCAF17, ZNF189, AKAP11, IDE, ZBED5, ATP11B, KRAS, PABIR1, DCAF12, BCLAF1, ZNF17, NCKAP1, AREL1,
ANKRD13C, VCPKMT, GTF2I, PAXBP1, PTGFRN, PKN2, FBXO11, ZNF30, SHOC2, PIGK, KDM5B, TMEM260, CAPRIN1, ATF7, RAB14, PKDREJ, GPRASP2, XPO4, RAB3GAP1, CBLL1, ZBTB34, LPGAT1, RBM12B, TCF12, FAR1,
VEZT, ARFIP1, PEX11B, SOS2, FCF1P2, USP42, ZHX1, ATF6, ABCD3, HEATR5A, AGL, PRKACB, DHX29, ATG16L1, ZNF827, CAMSAP2, ZNF75D, UBR1, DSTNP1, ZNF433, AC084219.2, ZBED8L, KDM4A, THNSL1, DNAJC27
